HP_TYPE_II_TRANSFERRIN_ISOFORM_PROFILE
Homo sapiens, MSigDB 2026.2.Hs, Human Phenotype Ontology

Type II transferrin isoform profile. Abnormal transferrin isoform profile consistent with a type II congenital disorder of glycosylation. [https://orcid.org/0000-0002-0736-9199, PMID:15105360, PMID:22516080]

Exact source: HP:0012301

Members (17):
VMA12, ATP6V1E1, COG6, ATP6AP2, MGAT2, MAN1B1, GET4, SLC37A4, COG1, B4GALT1, ATP6AP1, COG5, COG7, CAMLG, COG4, SLC39A8, COG8
